Abnormal Ciliary Motility
Homo sapiens, Harmonizome dataset DisGeNET Gene-Disease Associations

Any anomaly of the normal motility of motile cilia. Evaluation of ciliary beat frequency and ciliary beat pattern requires high-speed videomicroscopy of freshly obtained ciliary biopsies that are maintained in culture media under controlled conditions. (Human Phenotype Ontology, HP_0012262)

Link: https://www.disgenet.org/browser/0/1/0/C4022983
Set type: disease
Association: gene-disease associations curated from genetic association studies
Measurement: genetic association by data aggregation from genome-wide association and other genetic association studies

Genes (8):
NME8, DNAAF5, RSPH4A, CLASP1, CCDC39, DNAH11, DNAL1, USP11
